Gene set: Unverricht-Lundborg Syndrome
Species: Homo sapiens
Database: Harmonizome dataset DisGeNET Gene-Disease Associations
Description: OMIM mapping confirmed by DO. [LS]. (Human Disease Ontology, DOID_3535)
Link: https://www.disgenet.org/browser/0/1/0/C0751785
Set type: disease
Association: gene-disease associations curated from genetic association studies
Measurement: genetic association by data aggregation from genome-wide association and other genetic association studies

Genes (53):
- AIRE (autoimmune regulator)
- ARSA (arylsulfatase A)
- ASAH1 (N-acylsphingosine amidohydrolase 1)
- ATXN2 (ataxin 2)
- BCL2 (BCL2 apoptosis regulator)
- BET1 (Bet1 golgi vesicular membrane trafficking protein)
- BSCL2 (BSCL2 lipid droplet biogenesis associated, seipin)
- CACNA1A (calcium voltage-gated channel subunit alpha1 A)
- CARS2 (cysteinyl-tRNA synthetase 2, mitochondrial)
- CDK5R1 (cyclin dependent kinase 5 regulatory subunit 1)
- CHRNA4 (cholinergic receptor nicotinic alpha 4 subunit)
- CLN6 (CLN6 transmembrane ER protein)
- COL6A2 (collagen type VI alpha 2 chain)
- CST3 (cystatin C)
- CSTB (cystatin B)
- DHX40 (DEAH-box helicase 40)
- EPM2A (EPM2A glucan phosphatase, laforin)
- GOSR2 (golgi SNAP receptor complex member 2)
- GSTA1 (glutathione S-transferase alpha 1)
- GSTT1 (glutathione S-transferase theta 1)
- ITGB2 (integrin subunit beta 2)
- KCNC1 (potassium voltage-gated channel subfamily C member 1)
- KCNQ2 (potassium voltage-gated channel subfamily Q member 2)
- KCNQ3 (potassium voltage-gated channel subfamily Q member 3)
- KCTD7 (potassium channel tetramerization domain containing 7)
- LCN2 (lipocalin 2)
- LMNA (lamin A/C)
- LMNB2 (lamin B2)
- LSM2 (LSM2 homolog, U6 small nuclear RNA and mRNA degradation associated)
- LY6E (lymphocyte antigen 6 family member E)
- MECP2 (methyl-CpG binding protein 2)
- NEU1 (neuraminidase 1)
- PADI4 (peptidyl arginine deiminase 4)
- PFKL (phosphofructokinase, liver type)
- PRICKLE1 (prickle planar cell polarity protein 1)
- PRNP (prion protein (Kanno blood group))
- PWP2 (PWP2 small subunit processome component)
- SACS (sacsin molecular chaperone)
- SCARB2 (scavenger receptor class B member 2)
- SCN1A (sodium voltage-gated channel alpha subunit 1)
- SEC22B (SEC22 homolog B, vesicle trafficking protein)
- SERPINI1 (serpin family I member 1)
- SMN1 (survival of motor neuron 1, telomeric)
- SMN2 (survival of motor neuron 2, centromeric)
- SNAP25 (synaptosome associated protein 25)
- STX5 (syntaxin 5)
- TBC1D24 (TBC1 domain family member 24)
- TFF1 (trefoil factor 1)
- TMED9 (transmembrane p24 trafficking protein 9)
- TMPRSS3 (transmembrane serine protease 3)
- TPPP (tubulin polymerization promoting protein)
- TRAPPC10 (trafficking protein particle complex subunit 10)
- U2AF1 (U2 small nuclear RNA auxiliary factor 1)
